Organism: Homo sapiens
Source: DGIdb

Targets (6):
- CYP2C19 (cytochrome P450 family 2 subfamily C member 19): DTC
- CYP3A4 (cytochrome P450 family 3 subfamily A member 4): DTC
- TRPV1 (transient receptor potential cation channel subfamily V member 1): activator, agonist; ChEMBL, GuideToPharmacology, TdgClinicalTrial
- CYP1A2 (cytochrome P450 family 1 subfamily A member 2): DTC
- CYP2C9 (cytochrome P450 family 2 subfamily C member 9): DTC
- ALDH1A1 (aldehyde dehydrogenase 1 family member A1): DTC

Compound: ZUCAPSAICIN
